MIPEP (Homo sapiens): relations recorded in curated interaction databases

MIPEP interacts with ACSM3 (BioGRID) [PMID 33961781]; ACSM5 (BioGRID) [PMID 33961781]; ADPGK (IntAct/BioGRID) [PMID 28514442, 33961781]; ADSL (BioGRID) [PMID 35831314]; AHNAK2 (BioGRID) [PMID 35831314]; AK4 (BioGRID) [PMID 33961781]; ARHGAP18 (BioGRID) [PMID 35831314]; ASIP (BioGRID) [PMID 33961781]; CDC42SE1 (IntAct/BioGRID) [PMID 28514442, 33961781]; CDRT15P3 (BioGRID) [PMID 33961781]; CISD3 (BioGRID) [PMID 27499296]; CUL3 (IntAct/BioGRID) [PMID 21145461]; DCTN1 (IntAct/BioGRID) [PMID 28514442]; DEFA6 (IntAct/BioGRID) [PMID 28514442, 33961781]; DGCR2 (BioGRID) [PMID 33961781]; EPB41L5 (BioGRID) [PMID 33961781]; EXOC3L2 (IntAct/BioGRID) [PMID 28514442, 33961781]; FAHD1 (BioGRID) [PMID 33961781]; FAM169BP (BioGRID) [PMID 33961781]; FARSA (BioGRID) [PMID 35831314]; FARSB (BioGRID) [PMID 35831314]; FOXRED2 (IntAct/BioGRID) [PMID 28514442, 33961781]; FOXS1 (IntAct/BioGRID) [PMID 26186194, 28514442, 33961781]; GAB3 (BioGRID) [PMID 33961781]; GAGE1 (BioGRID) [PMID 33961781].
MIPEP interacts with GMPR2 (BioGRID) [PMID 35831314]; GRPR (IntAct/BioGRID) [PMID 28514442]; HMGCL (BioGRID) [PMID 33961781]; HNF4A (BIND) [PMID 14988562]; HOXB3 (BioGRID) [PMID 33961781]; HOXB7 (BioGRID) [PMID 33961781]; HSCB (IntAct/BioGRID) [PMID 28380382]; HSDL2 (IntAct/BioGRID) [PMID 28514442, 33961781]; HTT (IntAct/BioGRID) [PMID 23275563]; ILK (IntAct/BioGRID) [PMID 21900206]; IMMP2L (IntAct/BioGRID) [PMID 31617661]; INA (IntAct/BioGRID) [PMID 28514442, 33961781]; JTB (BioGRID) [PMID 33961781]; KDM5A (BioGRID) [PMID 33961781]; KRTAP13-3 (BioGRID) [PMID 33961781]; KRTAP19-6 (BioGRID) [PMID 33961781]; KRTAP19-7 (BioGRID) [PMID 33961781]; LACTB2 (BioGRID) [PMID 31536960]; LRRK2 (IntAct) [PMID 31046837]; MAPK6 (IntAct/BioGRID) [PMID 21900206]; MCCC1 (BioGRID) [PMID 35831314]; MCUR1 (BioGRID) [PMID 32877691]; MGME1 (IntAct/BioGRID) [PMID 28514442, 33961781]; MRM1 (IntAct/BioGRID) [PMID 26186194, 28514442, 33961781]; MRM2 (BioGRID) [PMID 33961781].
MIPEP interacts with MYC (IntAct/BioGRID) [PMID 21150319]; MYL10 (BioGRID) [PMID 33961781]; NME4 (BioGRID) [PMID 27499296]; PAK5 (BioGRID) [PMID 27499296]; PHF1 (BioGRID) [PMID 33961781]; PPP4R1L (BioGRID) [PMID 33961781]; PRKN (BioGRID) [PMID 35509820]; PYCR1 (BioGRID) [PMID 33961781]; RLN2 (BioGRID) [PMID 33961781]; RPUSD3 (BioGRID) [PMID 33961781]; RXRA (BioGRID) [PMID 35831314]; SERBP1 (BioGRID) [PMID 33961781]; SIRT4 (IntAct) [PMID 25525879]; SPINK2 (IntAct/BioGRID) [PMID 28514442, 33961781]; SPR (BioGRID) [PMID 31536960]; STPG1 (BioGRID) [PMID 33961781]; SYT6 (BioGRID) [PMID 33961781]; TAF1C (BioGRID) [PMID 33961781]; TMEM70 (IntAct/BioGRID) [PMID 28514442, 33961781]; TRIM43 (IntAct/BioGRID) [PMID 28514442, 33961781]; TRIM67 (BioGRID) [PMID 36215168]; TRMT61B (BioGRID) [PMID 33961781]; UBQLN1 (BioGRID) [PMID 35831314]; WDR1 (BioGRID) [PMID 35831314]; WDTC1 (IntAct/BioGRID) [PMID 28514442, 33961781].
MIPEP interacts with YARS2 (BioGRID) [PMID 33961781]; ZFAND3 (BioGRID) [PMID 35831314].